# NCOR 22424771 ChIP-Seq 293T Human

Organism: Homo sapiens
Source: Enrichr library ChEA 2022
Set type: target genes near binding peaks of a transcription factor in ChIP experiments
Resource: https://maayanlab.cloud/chea3/

Genes (1572):
AAAS, AADAC, AANAT, AATF, ABCB1, ABCC6, ABHD6, ABHD8, ABI1, ABL2, ACADSB, ACER1, ACOX3, ACSS3, ACTA2, ACTC1, ACTR3B, ACVR2A, ACY3, ACYP1, ADAD1, ADAM10, ADAM22, ADAMTS18, ADAMTS4,
ADAMTS6, ADAP2, ADCK2, ADCY10, ADCY7, ADORA2B, ADRB2, AFF1, AFG2B, AFG3L2, AFTPH, AGBL5, AGFG2, AGGF1, AGR2, AGR3, AGTPBP1, AHNAK, AHSA1, AK2, AKNAD1, AKR1B15, AKR1C3, AKR1C4, AKR7A2,
ALDH1A3, ALDH3B2, ALDH7A1, ALDH8A1, ALKBH6, ALKBH8, ALOX5, ALX1, ALX4, AMMECR1L, AMN, ANAPC11, ANAPC4, ANGEL1, ANKHD1, ANKRD10, ANKRD13B, ANKRD17, ANKRD2, ANKRD28, ANKRD30A, ANKRD34B, ANKRD45, ANKRD49, ANKS1A,
ANKS1B, ANO1, ANO3, ANO4, ANP32E, ANXA2, AP2B1, AP3M1, AP4E1, AP4S1, APCDD1, APLF, APOBEC2, AQP9, AREG, ARFGEF1, ARG2, ARGLU1, ARHGAP10, ARHGAP17, ARHGAP21, ARHGAP27, ARHGAP28, ARHGAP29, ARHGAP5,
ARHGEF12, ARHGEF2, ARHGEF7, ARL6, ARL8B, ARPC4, ASAH2B, ASB14, ASB7, ASGR2, ASPN, ATAD2, ATAD5, ATCAY, ATG16L2, ATG2B, ATL2, ATP11A, ATP12A, ATP6V1B1, ATP6V1E2, ATRIP, ATRNL1, AURKB, AVEN,
AZGP1, B3GALT2, B3GAT3, B3GNT2, B3GNT9, B9D2, BAAT, BAG3, BAP1, BBS10, BBS4, BCAR1, BCL2L10, BCL2L14, BCL3, BDKRB2, BEND7, BFSP2, BICC1, BIRC5, BLNK, BPGM, BRCA2, BRD7, BRPF1,
BSND, BTG1, BUD31, BZW2, C1QL1, C1QL2, C1QTNF1, C1QTNF9, C1S, C2CD2L, C5AR1, C6, CA1, CA6, CABP2, CACHD1, CACNG5, CADM4, CADPS2, CAPN13, CAPNS1, CARS2, CASP7, CASR, CATSPER2,
CCDC137, CCDC138, CCDC142, CCDC89, CCHCR1, CCL14, CCL18, CCL22, CCNB1IP1, CCND2, CCT2, CCT5, CCT6B, CD177, CD180, CD1E, CD200R1, CD244, CD247, CD2BP2, CD300E, CD300LB, CD53, CD63, CDC123,
CDC16, CDC23, CDC42, CDC73, CDH17, CDH23, CDH6, CDKL5, CDKN2D, CDO1, CDV3, CEACAM21, CEACAM5, CELF3, CELF4, CEP164, CEP68, CEP78, CEP97, CES3, CFHR1, CFHR4, CFL1, CFL2, CHAD,
CHAF1A, CHCHD3, CHD5, CHIA, CHMP1A, CHRM4, CHRM5, CHST5, CHST8, CHST9, CIB2, CIB3, CIITA, CIMAP1C, CISD1, CIT, CLASP1, CLDN15, CLDN25, CLEC2A, CLEC3A, CLEC4F, CLGN, CLPP, CLSTN1,
CLSTN2, CMIP, CMTM3, CNNM2, CNOT2, CNPY2, CNR1, CNTNAP2, COBLL1, COG1, COG3, COG5, COL8A2, COLEC11, COMTD1, COPS4, CORIN, CORO2B, CORO7, COTL1, COX18, CPA3, CPB1, CPEB1, CPLX4,
CPN1, CPNE9, CRADD, CREB3L1, CREB3L3, CREBBP, CREG1, CRH, CRIPT, CRLF3, CRY2, CSGALNACT2, CSNK1A1L, CSNK1D, CT47A1, CTDSP2, CTSH, CTTN, CTTNBP2, CWC25, CWF19L2, CX3CL1, CXCL2, CXCR6, CYB5R4,
CYCS, CYP17A1, CYP26A1, CYP26C1, CYP2A7, CYP2C18, CYP2C19, CYP2F1, CYP2J2, CYP51A1, CYSLTR2, DAD1, DAPK2, DBNDD1, DBX1, DCDC2, DCHS2, DCK, DCT, DCTPP1, DCUN1D2, DDA1, DDHD2, DDX43, DDX52,
DEFA5, DEFB4A, DENND2C, DERL1, DET1, DHCR24, DHRS2, DHX32, DIO2, DLG2, DLST, DLX4, DLX6, DMBX1, DMPK, DNAJB5, DNAJC15, DNAJC21, DNASE1, DNM1L, DOK4, DPF3, DPPA2, DPPA4, DPY19L3,
DSCAML1, DSG1, DTNA, DUS3L, DYNC2LI1, DYNLL2, E2F7, ECE1, ECSIT, EDIL3, EFS, EGR2, EHD3, EHF, EIF2B2, EIF3E, EIF4A3, ELAC2, ELAVL3, ELF1, ELF5, ELL, ELN, ELOF1, ENO1,
ENPP2, EPB41L5, EPGN, EPHA1, EPHB2, EPM2A, EPM2AIP1, EPX, ERAL1, ERBB3, ERCC4, ERCC5, ERI3, ERMAP, ESPN, ESRRB, ESYT1, ESYT3, EVI2B, EXD1, EXOC3L2, EXOSC8, EYS, F10, FABP5,
FAH, FAM167A, FAM168B, FAM174A, FAM78B, FAM8A1, FANCM, FARP1, FAT4, FBRS, FBXL19, FBXL22, FBXL4, FBXO11, FBXO30, FBXO40, FBXO42, FCAR, FCER1G, FCGR3A, FCGRT, FCRLA, FER1L5, FFAR3, FGD2,
FGD5, FGF7, FGF8, FGGY, FITM1, FJX1, FMO3, FN3K, FNBP1L, FNDC3A, FNDC7, FNTB, FOSL2, FOXD4L5, FOXK2, FOXL1, FOXN2, FRAT2, FREM3, FRG2C, FRMD8, FSCN2, FSD1L, FTH1, FTL,
FUBP1, FURIN, FUT3, FUT5, FXYD2, G2E3, GABPB1, GAD2, GAL, GANAB, GANC, GATAD2B, GBP1, GBP4, GBP5, GCH1, GCM1, GCM2, GCOM1, GDPD1, GDPD5, GFI1, GGA3, GHITM, GIMAP7,
GINS4, GJA9, GJD3, GK5, GKAP1, GKN1, GLIS2, GLO1, GLRX2, GLT8D1, GLUL, GLYR1, GMCL1, GMNN, GMPR, GMPS, GNAT2, GNB5, GNG3, GNL2, GNL3L, GNRHR, GOLGA6L9, GOLGB1, GOSR2,
GPAM, GPD1, GPHN, GPHRA, GPN3, GPR101, GPR139, GPR150, GPR151, GPR183, GPR39, GPR62, GPR83, GPSM2, GPX3, GRN, GRPEL2, GRSF1, GRTP1, GSDMC, GSG1, GSN, GSTA1, GSTA3, GSTA4,
GSTA5, GSTK1, GSTM5, GTF2IRD2B, GTPBP10, GTPBP2, GUCA1C, GUCY1A2, GYPE, GZMA, HAUS1, HCG22, HEATR3, HEATR5B, HELZ, HERC1, HGD, HIF1A, HIPK4, HIVEP1, HLA-C, HLA-DMA, HLA-DQB2, HLA-E, HMG20A,
HMGCS1, HMGXB3, HNRNPC, HOOK1, HOXB8, HPN, HPX, HSBP1, HSD17B3, HSDL2, HSPA4L, HSPB3, HSPBP1, HTATIP2, HTN1, HTR1A, IBTK, IDH3A, IFI16, IFNA14, IFT57, IGF1R, IGFL4, IGHMBP2, IGSF11,
IL10RA, IL17F, IL1A, IL1R1, IL20RA, IL22RA1, IL22RA2, IL27, IL31RA, IL36R, IL6R, ILDR2, IMPA2, INCENP, INMT, INSIG2, INTS3, INTS4, IP6K2, IQCF2, IQCF3, IQCF5, IRF1, IRX1, ISG20,
ISL2, ITGA2, ITGA5, ITGA7, ITGAE, ITGB1, ITGB7, ITPK1, ITPR3, IVL, JAG2, JAKMIP1, JPH3, KATNAL1, KBTBD3, KBTBD6, KCNA6, KCNH5, KCNJ3, KCNMA1, KCNT2, KCTD15, KCTD16, KCTD19, KCTD21,
KCTD6, KCTD7, KDM4B, KGD4, KIAA1614, KIDINS220, KIFAP3, KIFC1, KIR3DL1, KIR3DL2, KLF14, KLF2, KLF5, KLHL31, KLHL38, KLHL9, KLRK1, KPNA2, KPNB1, KRT6A, KRT6B, KRT6C, KRT71, KRT74, KRT77,
KRT79, KRT82, KRTCAP2, LACTB2, LAMB1, LAMC2, LCA5, LCE2A, LCE3C, LCOR, LCORL, LDLR, LEF1, LELP1, LHFPL4, LHX5, LIMK1, LIN7A, LINGO4, LINS1, LLGL2, LMO3, LMO4, LONP1, LPIN2,
LRIT3, LRP8, LRPPRC, LRRC1, LRRC10B, LRRC32, LRRC37A, LRRC45, LRRC7, LRRC8B, LRRN4CL, LRRTM3, LRRTM4, LTK, LYSMD4, MACC1, MAFG, MAGEB16, MAGI1, MAL, MAN1C1, MAN2C1, MAP2K1, MAP2K2, MAP3K10,
MAP3K2, MAP3K5, MAP6, MAP7, MAP7D1, MAPKBP1, MAPRE3, MARVELD3, MASTL, MBD3L5, MBLAC1, MBOAT2, MBP, MDK, ME3, MED13, MED4, MEMO1, MEP1A, MEPCE, MEPE, METAP2, MFAP5, MFRP, MFSD2B,
MFSD8, MGRN1, MIF4GD, MKS1, MLH1, MLLT1, MLN, MMP28, MORC1, MPDZ, MPEG1, MPHOSPH8, MPO, MPV17, MPZL1, MR1, MRAP2, MRC2, MRFAP1, MRO, MRPL14, MRPL19, MRPL4, MRPL46, MRPS11,
MRPS15, MRPS18A, MRPS21, MRPS31, MRPS9, MSL3, MT1B, MT1E, MTA2, MTHFD1, MTMR10, MTMR6, MTRR, MUC16, MXI1, MYADML2, MYEOV, MYF5, MYF6, MYH10, MYH11, MYL6B, MYLK, MYO15B, MYO19,
MYO1A, MYO1D, MYO1E, MYO1H, MYO7A, MYO7B, MYOCD, N4BP2L1, NAA40, NAB2, NAGLU, NANOS2, NAPA, NAPG, NARS2, NDFIP1, NDRG4, NDUFAB1, NDUFAF1, NDUFB9, NDUFC2, NDUFV1, NEIL1, NEK3, NEK5,
NEK9, NELL2, NEUROD6, NEUROG1, NFE2L2, NFYA, NIPAL1, NIPSNAP3A, NKAIN1, NKD1, NLRP8, NME6, NMU, NNT, NOC3L, NOD2, NOL3, NOL4, NOMO1, NOS2, NOSTRIN, NPAS1, NPAS2, NPAT, NPB,
NPC1, NPL, NR2E1, NRTN, NRXN2, NT5C1A, NT5DC1, NT5DC3, NTNG1, NUBP1, NUDT19, NUDT8, NUDT9, NUF2, NUP153, NUP54, NUP62, NUP93, NXPH3, OAF, OLFM2, OMP, OPN5, OR10A7, OR10H4,
OR10K2, OR10T2, OR10W1, OR10X1, OR11H4, OR13D1, OR14J1, OR1A1, OR1F1, OR1M1, OR2A12, OR2AE1, OR2AT4, OR2Z1, OR4C12, OR4D6, OR4D9, OR4K17, OR51A7, OR51B2, OR51B4, OR51E2, OR51M1, OR51S1, OR52A1,
OR52M1, OR5AC2, OR5AU1, OR5H1, OR5H14, OR5H15, OR5I1, OR5M8, OR6C4, OR6C6, OR6C75, OR6N1, OR6N2, OR6S1, OR7A17, OR8H1, OR8K1, OR9K2, OSBPL5, OSBPL7, OSBPL8, OSCP1, OSTF1, OSTM1, OTOA,
OTOP1, P2RY1, P2RY13, PA2G4, PABPC1L2A, PAG1, PAIP2, PAIP2B, PAK1, PAN3, PANK1, PAPOLG, PAPPA2, PARG, PAWR, PAX8, PAX9, PCBP4, PCCA, PCDHA13, PCDHA3, PCDHB11, PCDHB12, PCDHB13, PCDHGB3,
PCDHGB7, PCDHGC3, PCDHGC4, PCF11, PCLO, PCSK6, PCTP, PDCD7, PDE12, PDE6A, PDIA4, PDILT, PDLIM1, PDLIM5, PDZD9, PEX11B, PEX16, PFKP, PGA3, PGBD4, PGF, PGPEP1L, PGR, PHAX, PHKG1,
PHLDB2, PHLDB3, PHOSPHO1, PHYHIPL, PI4K2A, PIAS2, PIGC, PIGF, PIK3C3, PIK3CB, PIP, PITPNM1, PKHD1, PKHD1L1, PKIA, PKIB, PLA2G12B, PLA2G2E, PLA2G4B, PLA2G4E, PLA2G4F, PLB1, PLCE1, PLEKHG7, PLIN4,
PLSCR1, PLSCR5, PNMA2, PNPLA8, POLR1C, POLR2C, POLR2D, POLR3B, POLR3GL, POMC, POTEA, POTEE, POU3F2, POU4F3, POU6F1, PPIH, PPIP5K2, PPP1R13B, PPP1R1A, PPP1R3G, PPP2R2A, PPP2R2C, PPP3CA, PPT1, PRAMEF13,
PRAMEF15, PRAMEF19, PRC1, PRDM13, PRDM9, PRDX1, PRDX2, PRDX3, PREB, PREX2, PRF1, PRG4, PRH1, PRIMA1, PRKAR2B, PRKCE, PRKD2, PRL, PROK2, PROM1, PROX2, PRP4K, PRPF38A, PRPF4, PRR23A,
PRRT4, PRSS12, PRSS23, PRSS36, PSD, PSD2, PSEN1, PSG2, PSG3, PSMB11, PSMB6, PSMC1, PSMC4, PSMC5, PSMD10, PTER, PTGDR, PTGER1, PTGER2, PTPDC1, PTPRB, PTPRH, PTPRK, PTPRQ, PURA,
PURG, PVRIG, PXK, PXN, PYCARD, PYDC1, PYGL, QRICH2, QTRT1, R3HDM2, RAB11FIP2, RAB14, RAB18, RAB21, RAB32, RAB3D, RAB43, RAB6B, RAB8A, RABEP1, RAD51AP1, RAI1, RARB, RASSF8, RBM14,
RBM15B, RBM22, RBM25, RBM43, RBM5, RBP7, RCC2, RCCD1, RCOR2, RCSD1, RDH14, RDM1, REEP3, REG1A, REM2, RERG, RFX8, RHCE, RHO, RHOB, RHOG, RIC8B, RIN3, RIT1, RLN1,
RLN2, RNASE6, RNASE7, RNASEH1, RNASEH2B, RNF11, RNF125, RNF139, RNF157, RNF169, RNF183, RNF217, RNF40, ROR1, RORC, RPAIN, RPAP1, RPF2, RPL24, RPL28, RPL31, RPL36, RPLP0, RPP30, RPRML,
RPS27L, RPS3, RPS6KA3, RPS6KL1, RPS7, RPUSD3, RRAS2, RRM1, RSAD1, RSL24D1, RSPH9, RSPO1, RSPO2, RSPRY1, RTBDN, RTKN2, RTP3, RUFY2, RUNX2, RWDD3, RXFP4, RXRG, S100A11, S100A14, S100A2,
S100A6, SAA2, SAMD1, SART1, SBK2, SCARA5, SCGB1A1, SCGB1D1, SCGB1D4, SCGB2A2, SCML4, SCN1A, SCN4B, SCNN1B, SCO1, SCUBE2, SDF2, SDHC, SDSL, SEC16B, SEC22A, SEL1L, SEMA3F, SERP1, SERP2,
SERPINB12, SERPINB13, SERPINB2, SERPINB3, SERPINC1, SERPINE3, SERPINH1, SETD1A, SETD6, SETDB1, SEZ6L2, SFT2D2, SFT2D3, SFXN4, SFXN5, SGMS2, SH3BGRL3, SH3RF3, SHD, SHE, SIK3, SIX3, SLAMF7, SLC10A6, SLC13A2,
SLC16A3, SLC16A6, SLC17A4, SLC19A2, SLC22A24, SLC25A15, SLC25A30, SLC25A31, SLC26A2, SLC35D2, SLC36A4, SLC38A11, SLC38A3, SLC38A5, SLC38A7, SLC38A9, SLC39A2, SLC44A4, SLC46A1, SLC4A10, SLC4A7, SLC5A11, SLC61A1, SLC6A20, SLC6A4,
SLC7A8, SLFN11, SLFN13, SLIT1, SLTM, SMAD6, SMAD7, SMAP1, SMPD1, SNF8, SNURF, SNX17, SNX24, SNX3, SNX30, SNX32, SOAT2, SOCS6, SORBS1, SOX1, SOX14, SP7, SPATA13, SPATA6, SPIC,
SPINK9, SPMIP8, SPOP, SPRR1A, SPRR2F, SPTB, SPTBN4, SPTLC2, SREBF1, SRP68, SRPK2, SRRM3, SRRM5, SS18, SSBP3, SSH3, ST3GAL2, ST3GAL3, ST6GALNAC1, ST8SIA6, STAB2, STAMBPL1, STAP2, STARD10, STARD3NL,
STARD4, STARD7, STEAP1, STEAP2, STEAP3, STK33, STRA8, STX12, STX1B, STXBP3, SULF1, SULT1C3, SUMF2, SUPT16H, SV2B, SVIL, SYNCRIP, SYNM, SYPL1, SYT10, SYT7, SYTL2, TAF15, TAF7, TAOK2,
TAS2R42, TATDN2, TBC1D12, TBC1D23, TBC1D3F, TBC1D3H, TBC1D4, TBCA, TBX10, TCF19, TCF21, TCF23, TCHH, TCL1A, TCL1B, TCOF1, TCTN3, TDRD5, TDRD9, TDRKH, TECPR2, TEKT5, TET2, TEX261, TFAP2A,
TFDP1, TGDS, THBS1, THSD1, THUMPD3, TINAGL1, TIPIN, TJP2, TLL2, TLR2, TM4SF1, TM4SF18, TM4SF4, TM9SF3, TMCC1, TMCO5A, TMEM106C, TMEM107, TMEM108, TMEM126A, TMEM126B, TMEM130, TMEM132A, TMEM14A, TMEM151A,
TMEM167B, TMEM177, TMEM179, TMEM196, TMEM214, TMEM38A, TMEM86B, TMEM97, TMIGD2, TMOD3, TMPO, TMT1B, TMX1, TNFRSF19, TNFRSF25, TNFSF14, TNKS2, TNNT1, TNRC6A, TOMM40L, TOPBP1, TOR3A, TOX, TPBG, TPH1,
TPM1, TPM4, TPPP3, TRAF1, TRAF3, TRANK1, TRAPPC3, TRDMT1, TRIM16, TRIM2, TRIM23, TRIM24, TRIM29, TRIM3, TRIM34, TRIM46, TRIM48, TRIM62, TRIM66, TRIM9, TRPM1, TSC22D1, TSEN54, TSFM, TSHR,
TSPAN16, TSPAN18, TSPYL4, TTC17, TTC23L, TTC27, TTC39C, TTC4, TTC5, TTC7B, TTL, TTLL3, TTLL7, TUBA3E, TUBAL3, TUBB6, TUBGCP3, TUFT1, TULP1, TUT1, TYW2, UBA2, UBE2G1, UBE2Q1, UBE2Q2,
UBE2S, UBE4A, UBL7, UBTD1, UBTF, UBXN2A, UCHL1, UCHL5, UCMA, UFC1, UFM1, UGCG, UGT2B28, UGT3A2, UGT8, UNC119, UNC5CL, UPK1A, UPK2, USE1, USH1C, USO1, USP2, USP21, USP31,
USP46, USP48, USP8, UTP20, UTP6, UTRN, UXS1, VAMP1, VAMP2, VASH1, VASN, VAX2, VDAC3, VEGFA, VIM, VPS37C, VPS39, VSTM2B, VTI1B, VWA2, WASF3, WBP2, WDR11, WDR33, WDR43,
WDR59, WDR72, WDR73, WDR91, WDSUB1, WLS, WNT2B, WSCD1, WT1, WWOX, WWP1, XKR9, XPNPEP2, XPR1, XRCC2, XRRA1, XYLT1, YARS2, YBX1, YEATS4, YIPF3, YPEL3, YTHDF3, ZBTB17, ZBTB5,
ZC3H12A, ZC3H12C, ZC3H4, ZCCHC10, ZDHHC1, ZFAND3, ZFHX3, ZFHX4, ZFYVE1, ZFYVE21, ZKSCAN1, ZMIZ1, ZMYM5, ZNF101, ZNF160, ZNF180, ZNF181, ZNF189, ZNF23, ZNF232, ZNF260, ZNF283, ZNF286A, ZNF292, ZNF404,
ZNF415, ZNF423, ZNF430, ZNF438, ZNF441, ZNF443, ZNF45, ZNF469, ZNF480, ZNF485, ZNF525, ZNF529, ZNF540, ZNF541, ZNF551, ZNF564, ZNF571, ZNF652, ZNF655, ZNF688, ZNF69, ZNF714, ZNF717, ZNF738, ZNF740,
ZNF763, ZNF768, ZNF771, ZNF784, ZNF785, ZNF786, ZNF789, ZNF799, ZNF80, ZNF800, ZNF805, ZNF813, ZNF827, ZNF83, ZNF845, ZNF85, ZNF862, ZNRF1, ZNRF4, ZSCAN20, ZSCAN4, ZWILCH

Study: PMID:22424771
